Organism: Homo sapiens
Source: ScType database
Tissue: Kidney

Expressed markers (1):
- EPCAM (epithelial cell adhesion molecule)

Cell type: Cancer stem cells, Kidney
